# SERTINDOLE

Organism: Homo sapiens
Source: Probes & Drugs

Targets (70):
- HTR2B (5-hydroxytryptamine receptor 2B): biochemical pActivity 9.41
- CACNA1D (calcium voltage-gated channel subunit alpha1 D): biochemical pActivity 5.05; cellular pActivity 5.2
- PDE4D (phosphodiesterase 4D): biochemical pActivity 4.7
- CHRNA4 (cholinergic receptor nicotinic alpha 4 subunit): biochemical pActivity 4.77
- DRD1 (dopamine receptor D1): biochemical pActivity 6.68
- ADRB1 (adrenoceptor beta 1): biochemical pActivity 4.75
- KCNA5 (potassium voltage-gated channel subfamily A member 5): biochemical pActivity 5.7
- MC3R (melanocortin 3 receptor): biochemical pActivity 4.92
- SLC6A2 (solute carrier family 6 member 2): biochemical pActivity 5.57
- GABRA1 (gamma-aminobutyric acid type A receptor subunit alpha1): biochemical pActivity 6.0
- SLC6A3 (solute carrier family 6 member 3): biochemical pActivity 5.77
- CCKBR (cholecystokinin B receptor): biochemical pActivity 6.0
- ARRB1 (arrestin beta 1): biochemical pActivity 6.0
- NR1I2 (nuclear receptor subfamily 1 group I member 2): biochemical pActivity 5.2
- TBXA2R (thromboxane A2 receptor): biochemical pActivity 6.0
- CHRM2 (cholinergic receptor muscarinic 2): biochemical pActivity 5.3
- MLNR (motilin receptor): biochemical pActivity 5.37
- ADORA3 (adenosine A3 receptor): biochemical pActivity 4.8
- SCN7A (sodium voltage-gated channel alpha subunit 7): biochemical pActivity 5.64
- CACNA1F (calcium voltage-gated channel subunit alpha1 F): biochemical pActivity 5.05; cellular pActivity 5.2
- HTR2C (5-hydroxytryptamine receptor 2C): inverse agonist, antagonist; biochemical pActivity 9.1; cellular pActivity 9.35
- SCN1A (sodium voltage-gated channel alpha subunit 1): biochemical pActivity 5.64
- ADRA1D (adrenoceptor alpha 1D): biochemical pActivity 8.74
- OPRK1 (opioid receptor kappa 1): biochemical pActivity 5.43
- SCN5A (sodium voltage-gated channel alpha subunit 5): biochemical pActivity 5.64
- HTR3A (5-hydroxytryptamine receptor 3A): biochemical pActivity 5.5
- CHRM1 (cholinergic receptor muscarinic 1): biochemical pActivity 5.3
- CHRM3 (cholinergic receptor muscarinic 3): biochemical pActivity 4.66
- TAC1 (tachykinin precursor 1): biochemical pActivity 6.0
- OPRM1 (opioid receptor mu 1): biochemical pActivity 6.0
- CNR1 (cannabinoid receptor 1): cellular pActivity 4.7
- MAOA (monoamine oxidase A): biochemical pActivity 4.66
- CCK (cholecystokinin): biochemical pActivity 6.0
- GHSR (growth hormone secretagogue receptor): biochemical pActivity 4.55
- SLC6A4 (solute carrier family 6 member 4): biochemical pActivity 5.47
- ABCB1 (ATP binding cassette subfamily B member 1): cellular pActivity 5.19
- HTR1F (5-hydroxytryptamine receptor 1F): antagonist; biochemical pActivity 6.4
- ADRA1B (adrenoceptor alpha 1B): biochemical pActivity 8.74
- HTR6 (5-hydroxytryptamine receptor 6): antagonist; biochemical pActivity 8.27; cellular pActivity 8.3
- CYSLTR1 (cysteinyl leukotriene receptor 1): biochemical pActivity 6.0
- ADRA1A (adrenoceptor alpha 1A): biochemical pActivity 8.74
- HTR7 (5-hydroxytryptamine receptor 7): biochemical pActivity 7.55
- ABCB11 (ATP binding cassette subfamily B member 11): cellular pActivity 4.08
- HTR1B (5-hydroxytryptamine receptor 1B): antagonist; biochemical pActivity 7.0; cellular pActivity 7.25
- SCN9A (sodium voltage-gated channel alpha subunit 9): biochemical pActivity 5.64
- ADRA2B (adrenoceptor alpha 2B): biochemical pActivity 5.7
- SCN2A (sodium voltage-gated channel alpha subunit 2): biochemical pActivity 5.64
- KCNH2 (potassium voltage-gated channel subfamily H member 2): inhibitor; biochemical pActivity 7.85; cellular pActivity 8.26
- ADRA2C (adrenoceptor alpha 2C): biochemical pActivity 5.2
- HTR1E (5-hydroxytryptamine receptor 1E): antagonist; biochemical pActivity 6.4
- SCN8A (sodium voltage-gated channel alpha subunit 8): biochemical pActivity 5.64
- SIGMAR1 (sigma receptor chaperone 1): biochemical pActivity 6.92
- SCN10A (sodium voltage-gated channel alpha subunit 10): biochemical pActivity 5.64
- ADRB2 (adrenoceptor beta 2): biochemical pActivity 5.3
- DRD2 (dopamine receptor D2): antagonist; biochemical pActivity 8.48; cellular pActivity 9.35; drug target
- HTR1D (5-hydroxytryptamine receptor 1D): antagonist; biochemical pActivity 7.2
- HRH1 (histamine receptor H1): antagonist; biochemical pActivity 6.9; cellular pActivity 9.29
- DRD4 (dopamine receptor D4): antagonist; biochemical pActivity 8.44; cellular pActivity 7.96
- HTR2A (5-hydroxytryptamine receptor 2A): antagonist; biochemical pActivity 9.3; cellular pActivity 6.33
- HTR1A (5-hydroxytryptamine receptor 1A): antagonist; biochemical pActivity 6.5; cellular pActivity 7.48
- SCN11A (sodium voltage-gated channel alpha subunit 11): biochemical pActivity 5.64
- AVPR2 (arginine vasopressin receptor 2): biochemical pActivity 4.57
- DRD3 (dopamine receptor D3): antagonist; biochemical pActivity 8.4; cellular pActivity 8.59
- CACNA1C (calcium voltage-gated channel subunit alpha1 C): biochemical pActivity 5.05; cellular pActivity 5.2
- ADRA2A (adrenoceptor alpha 2A): biochemical pActivity 6.19
- NTS (neurotensin): biochemical pActivity 6.0
- CACNA1S (calcium voltage-gated channel subunit alpha1 S): biochemical pActivity 5.05; cellular pActivity 5.2
- OPRD1 (opioid receptor delta 1): biochemical pActivity 6.0
- SCN3A (sodium voltage-gated channel alpha subunit 3): biochemical pActivity 5.64
- SCN4A (sodium voltage-gated channel alpha subunit 4): biochemical pActivity 5.64
